Transcription factor: ZNF785 (zinc finger protein 785)
Species: Homo sapiens
Database: ChEA3 tissue library, prostate
Content: genes co-expressed with the factor in samples of this tissue

Co-expressed genes (300):
SCAND2P, IKZF3, TRIM72, ZNF554, SCIMP, RRN3P3, ORAI2, ZNF500, CHST12, ZNF788P, BCAS4, ZC3H6, ZNF383, ZNF674, ZNF70, PLA2G4C, RILPL1, FRRS1L, CACNA1A, ZNF665, TSPAN10, TEN1-CDK3, C2orf81, RP11-551L14.4, CRYBB2P1,
SLC28A2, HINFP, HIF3A, PIGL, LAIR1, FAM227A, ZNF611, ABCC9, ZNF766, TRMT9B, NKAP, ZNF713, ZNF8, ING5, ZSCAN5A, C5AR2, DNAAF1, EP400P1, NEK5, SLITRK5, ZNF556, L3MBTL1, KIF6, EEF2K, CTD-2026D20.3,
TSLIG3C, GTF2IRD2, RPL32P3, C5AR1, AC156455.2, ZNF506, ZNF774, CA5A, SAG, STAG3L2, FAM221A, JMJD7-PLA2G4B, ZNF791, LTO1, GOLGA8R, ZNF382, NLRC3, ABRAXAS1, ZNF793, TCF23, ACSF3, SLC7A14, WHAMMP3, SIGLEC10, LINC02210,
FCAR, LRMDA, TAF8, DNASE1, TMEM266, PTGES3L, FAM153CP, CCL22, PCDHB1, RP11-586D19.1, RP11-252A24.2, ZNF891, DAPK2, P2RX5-TAX1BP3, SLC25A45, CCR4, KLHL6, SLC60A2, ZNF385C, NIBAN3, AMZ1, CATSPER2, HCAR1, SPIRE2, HEMK1,
TRIM56, MTO1, KIR3DX1, GPR155, GALNT16, DMAC2L, AP4S1, ITFG2, ANKS4B, SLC35E3, RAD51D, SYNPO2L, PDE4C, ZBTB8B, HERC2P8, RP11-468E2.4, PIPOX, ZNF333, CHFR, METTL22, CACNG8, NQO2, LRRC57, LRCH3, HERC2P5,
SPN, RSKR, AC005154.7, SLC25A16, XRRA1, RAPGEF3, LILRA5, TPCN2, ZNF44, PHYKPL, ZBTB8A, CFAP92, USP49, SLC2A11, ZNF19, CTCFL, SLC27A5, RPS6KA5, PMM2, ZNF549, GTF2IP7, DRC8, AC141586.5, NRDE2, MACROD2,
CHST6, NANOG, ZNF829, PDZD7, INMT, CTD-2245F17.3, SUZ12P1, ST3GAL2, COL28A1, OR7D2, SNX29, RP11-307A17.2, PAAF1, CLEC16A, UBAP1L, GABPB2, ACAP1, ZNF345, ZBTB25, C15orf40, ZNF557, DNAAF4, RP11-44D5.1, RP11-308D16.2, ZKSCAN3,
PRR19, DIS3L2, PLEKHM1P1, AMD1P4, PGBD4, WDR31, TMEM120B, MSH5, LRTOMT, ZNF546, MAGI2, ESR2, FAAP24, RP11-286N22.8, DISP2, LMBR1L, BCAS3, SYNE3, TMEM106A, HYPK, VMAC, COG7, LILRA2, RYR3, C2orf92,
MYO15A, NEIL1, ATCAY, TMEM192, ACOT11, AP1M1, CSAD, SPDYE3, ANKS3, P2RX7, RILPL2, USHBP1, FOXL2NB, ACKR2, DCDC1, RP11-726G1.1, IGSF6, CARD14, SEPTIN7P2, VPS53, CEP89, RRN3P1, TRIM73, TRMT10B, TLCD2,
QPRT, WTIP, THTPA, ELMO1, RP11-10O17.1, ZFP14, RSU1P2, RRP8, NPFFR1, P2RX4, ZNF154, NMNAT1, FRMD4A, SBF2, BAZ2B, CATSPERG, LRRC37BP1, METTL21A, DLEU1, SLC26A8, ZNF26, MYO1F, ZNF445, GATD1, IL21R,
ZNF667, CENATAC, OPHN1, SLC27A1, CCDC180, PSPN, PEX26, TANGO2, TPTEP1, ZNF347, CSPG4P12, TTC7B, ZNF321P, ZNF548, HLA-L, DDX19A, EMP2, PHACTR1, MEFV, CIITA, GOLGA6L9, C2CD3, SSTR2, CYB5R5, LA16C-431H6.6,
ANKLE1, ZNF101, ABCA9, ZNF273, SMYD4, GFOD2, ZFP82, ZNF570, OPA3, FAM47E, UBOX5, FAM153B, SLC14A2, TCAF2, ZNF329, DLEC1, KCNK6, C2, C3orf70, LAT, HYKK, RP11-111M22.2, NCBP3, ZNF268, ABHD1
